Organism: Homo sapiens
Source: Probes & Drugs

Targets (5):
- MAPK1 (mitogen-activated protein kinase 1): biochemical pActivity 4.4
- ALDH1A1 (aldehyde dehydrogenase 1 family member A1): biochemical pActivity 5.1
- RORC (RAR related orphan receptor C): biochemical pActivity 5.08
- LMNA (lamin A/C): biochemical pActivity 4.9
- TSHR (thyroid stimulating hormone receptor): biochemical pActivity 5.6

Compound: WAY-218546
